U178-central nervous system
Homo sapiens, Enrichr library Achilles fitness

Set type: genes whose shRNA knockdown changes the fitness of a cancer cell line more than in other lines
Resource: http://www.broadinstitute.org/achilles

Fitness increased (50):
- OGG1 (8-oxoguanine DNA glycosylase)
- CP (ceruloplasmin)
- CPA6 (carboxypeptidase A6)
- OPN1MW (opsin 1, medium wave sensitive)
- AHCYL1 (adenosylhomocysteinase like 1)
- CCNC (cyclin C)
- DNAJB12 (DnaJ heat shock protein family (Hsp40) member B12)
- OR2L13 (olfactory receptor family 2 subfamily L member 13)
- PRPF6 (pre-mRNA processing factor 6)
- IGFBP5 (insulin like growth factor binding protein 5)
- POLR2F (RNA polymerase II, I and III subunit F)
- HOXA10 (homeobox A10)
- GPR19 (G protein-coupled receptor 19)
- HNRNPK (heterogeneous nuclear ribonucleoprotein K)
- DNAI1 (dynein axonemal intermediate chain 1)
- NPHP4 (nephrocystin 4)
- ACR (acrosin)
- CLASP1 (cytoplasmic linker associated protein 1)
- SRSF3 (serine and arginine rich splicing factor 3)
- MAP2K3 (mitogen-activated protein kinase kinase 3)
- ERCC6 (ERCC excision repair 6, chromatin remodeling factor)
- ACTB (actin beta)
- STRN4 (striatin 4)
- PSMB6 (proteasome 20S subunit beta 6)
- GAK (cyclin G associated kinase)
- RPL34 (ribosomal protein L34)
- NDUFA11 (NADH:ubiquinone oxidoreductase subunit A11)
- PURA (purine rich element binding protein A)
- CFD (complement factor D)
- CELA2B (chymotrypsin like elastase 2B)
- TRRAP (transformation/transcription domain associated protein)
- VARS1 (valyl-tRNA synthetase 1)
- MXD4 (MAX dimerization protein 4)
- SLC25A3 (solute carrier family 25 member 3)
- CCT6A (chaperonin containing TCP1 subunit 6A)
- RTP1 (receptor transporter protein 1)
- MICU1 (mitochondrial calcium uptake 1)
- PPP1R16B (protein phosphatase 1 regulatory subunit 16B)
- OPN1MW2 (opsin 1, medium wave sensitive 2)
- RNF149 (ring finger protein 149)
- BHLHE22 (basic helix-loop-helix family member e22)
- DNASE1L2 (deoxyribonuclease 1 like 2)
- LIMD1 (LIM domain containing 1)
- ADAT3 (adenosine deaminase tRNA specific 3)
- MLEC (malectin)
- OR51V1 (olfactory receptor family 51 subfamily V member 1)
- SRSF7 (serine and arginine rich splicing factor 7)
- ZBTB22 (zinc finger and BTB domain containing 22)
- DDX18 (DEAD-box helicase 18)
- ZC3H18 (zinc finger CCCH-type containing 18)

Fitness decreased (116):
CD109, EPCAM, POLDIP3, USO1, GPR143, ADAMTS1, ADI1, RND3, DNAH5, SULT1C4, MAP3K7CL, KIR3DX1, CRELD1, MARF1, PLXNA4, EBAG9, EIF2D, EGFL6, JOSD1, MAPT, ADRB2, STX17, GRIN1, ZNF514, PRDX1,
STX4, KIF16B, PSMD11, CYP2R1, ATP6V0D2, PLPP1, VN1R1, CNTRL, PTER, HTR1E, MUCL3, CETP, SRRT, TNNC2, API5, SENP8, IL7, GRB10, TSC22D3, MICU3, CYP3A4, CEACAM6, NFAT5, GFUS, HNRNPH2,
GZMH, MEF2A, PRKAR2A, DDX52, RNASE6, GIT2, BRWD1, SKA2, PPP1R12A, SUB1, PAN3, UVRAG, SCNN1G, PRRG4, RBBP4, ENAM, SLC25A12, FKBP9, CRLF3, ING2, ZNF521, CD81, ARL3, SCYL3, PSMB1,
TXNDC17, CPN1, POLE2, OR12D3, IL20, NECTIN4, SRP9, FAHD1, TSC1, CXCL16, PRDX6, CD47, ITGB3BP, BCL7C, FBXL20, NUDT9, ANXA1, PFAS, ATF6, PPP2R2D, CHRNB2, ADPGK, GUCY1A2, UMODL1, RPL36A-HNRNPH2,
NAV3, SLC10A6, SPOCK1, LSM1, PARP8, IL17A, PLAAT1, BMPR2, C11orf24, ZNF236, OSR1, NRDC, TOM1, CRACR2A, ATXN7, ZNF124
